Organism: Danio rerio
Source: FishEnrichr library GO Biological Process GeneRIF
Set type: genes linked to the term through PubMed papers that mention both

Genes (14):
prmt5, mkxa, homer1b, mylpfa, qkia, tbx16l, mir3906, tpm3, carm1, dyrk2, ripply1, myod1, rbm24a, mespba

Set: regulation of myotube differentiation (GO:0010830)
